Transcription factor: TBR1 (T-box brain transcription factor 1)
Species: Homo sapiens
Database: DoRothEA, low-confidence levels D and E
Confidence scale: A (highest, curated) to E (lowest, predicted from motifs or co-expression)

Confidence E, positive mode of regulation (540):
ABHD12B, ACOT11, ACSF2, ACSL1, ACTL9, ACTR2, ADAD1, ADAM2, ADAM30, ADAMTS17, ADCYAP1R1, ADD3, ADGRA1, ADGRB2, ADGRD1, ADK, ADTRP, AFF3, AGTPBP1, AKNA, ALPI, ANGPTL2, ANK3, ANKDD1A, ANKRD26,
ANKRD30A, ANKRD34B, ANKRD45, ANKRD7, AOC3, APBA3, APBB2, APOA5, APOF, APOM, ARHGAP27, ARHGEF28, ARVCF, ASB18, ASTN2, ATG4D, ATM, ATOH1, ATP13A2, ATP9A, ATRAID, ATXN2, AZU1, BANF2, BARHL2,
BCAP29, BCL2L12, BIRC8, BNIP5, BORCS8-MEF2B, BRIP1, BTBD3, C10orf120, C12orf42, C16orf54, C16orf78, C1QL2, C2CD4C, C2orf80, C4orf50, C5orf22, C5orf47, CA10, CABIN1, CACNG2, CACNG3, CAPN2, CC2D1A, CCDC125, CCDC18,
CCDC185, CCDC74B, CCDC97, CCER1, CCK, CCL28, CCL4L2, CCSER2, CD300E, CDH18, CDH4, CDHR2, CDK2, CELF4, CENPI, CEP162, CEP192, CEP89, CFHR5, CHN2, CHRM4, CIMIP1, CIMIP4, CLDN18, CLEC9A,
CLK2, CNKSR1, CNTRL, COL3A1, COPA, COQ10A, CORO1C, CPLX2, CPN1, CREG2, CRH, CRNN, CSMD3, CSN1S1, CSN3, CST11, CTDSP1, CTXN3, CXCR1, CXCR5, CYB5R3, CYBA, CYLC1, CYLC2, CYP1A2,
CYSTM1, DCTN6, DDAH1, DDI1, DDN, DDX27, DECR2, DEDD, DEFB123, DENND2B, DENND6A, DGCR2, DHX34, DLGAP3, DMAC2L, DMRT1, DMRT3, DMRTB1, DMRTC2, DNAI3, DPYSL3, DUSP14, DUSP19, DYNC2LI1, EBF1,
EDAR, EDDM3B, EIF3F, EIPR1, ELK3, ENHO, EPHA10, ESRRA, ETNPPL, FAM131C, FAM181A, FAM237A, FCHO2, FEZF2, FGD2, FGF4, FGR, FHIP1A, FMN2, FNIP1, FOXB1, FOXG1, FRMD8, FSCB, FYN,
FZR1, GAB2, GABRA1, GABRA3, GABRG1, GABRG2, GAD2, GALNT10, GALNT12, GARIN3, GARIN5B, GDF11, GHR, GK2, GLRA3, GNB5, GP6, GPR6, GPRC5A, GRAMD1B, GRAMD4, GRB10, GREB1, GRIA1, GRIN3B,
GTF2F1, GTF2H2C, GTSF1L, GZMK, HACD2, HADHA, HAPLN4, HAS3, HDAC6, HECTD4, HEPACAM, HIVEP1, HNRNPC, HOMER2, HOXA3, HOXB13, HPCA, HS3ST4, HSBP1L1, HTR2C, HTR3D, HTR5A, IL19, IL21R, IL3RA,
IL7R, IPO11, IQCF3, IQGAP3, IRAK3, ITGAX, ITGB4, KANSL3, KATNBL1, KCNIP1, KCNK6, KCTD1, KEL, KIF15, KIF1A, KIF2B, KLHL12, KRI1, KRT82, KRTAP10-3, KRTAP2-1, KRTAP2-3, KRTAP2-4, KRTAP3-3, KRTAP4-12,
KRTAP4-6, KRTAP4-7, KRTAP4-8, KRTAP4-9, KRTAP8-1, KRTAP9-3, KSR1, LAG3, LARS1, LCE1C, LCE1F, LCE2C, LCE2D, LCE3D, LGALS9B, LHX3, LRIG1, LRRC10, LRRC75A, LYPD2, LYPD4, LZTS1, MAGI3, MARCHF11, MARVELD2,
MASP2, MBL2, MECP2, MESP1, METTL15, MICAL2, MLH3, MLLT6, MLXIPL, MMP26, MMS22L, MPPED1, MRTFB, MT4, MTERF2, MUSTN1, MVB12A, MYH9, MYL11, MYLK2, NAA60, NAAA, NAGA, NANOS3, NAP1L5,
NASP, NCOR1, NDUFAF2, NEUROD6, NFATC4, NHP2, NKRF, NKX2-2, NLGN1, NLRP7, NMI, NOL7, NPR1, NR2E1, NRAP, NTSR2, NXN, NXPH1, OC90, OCRL, ODAD3, OPALIN, OR10A2, OR1A1, OR1B1,
OR8B3, OTOS, OTULIN, OTX1, OTX2, P2RY2, PABPN1L, PAQR9, PAX2, PCDHB10, PCNX2, PDCL2, PDHA2, PDYN, PDZD2, PIGO, PIK3C3, PIP4K2A, PKP4, PLB1, PLP1, PLSCR2, PMEL, PNLDC1, POLH,
POMT1, PPM1J, PPME1, PPP1R2C, PPP6R1, PPP6R2, PRAG1, PRAMEF18, PRKCSH, PRKCZ, PRLR, PROSER2, PSG6, PSMD2, PTBP2, PTH, PTTG1IP, RAB27A, RAF1, RAPGEF6, RASAL1, RASSF2, RBM15B, RBM28, RBMXL2,
RBP2, RCAN3, RELN, REST, RFLNA, RIMS4, RIPK3, RNASE6, RPL10L, RPL15, RPL32, RPS18, RPS6KB2, RPUSD2, RREB1, RTBDN, SAA1, SAA2-SAA4, SAMD3, SAMM50, SARM1, SASH3, SCGB3A2, SEC14L1, SEMG2,
SEPTIN4, SEPTIN9, SERPINB1, SERPINB11, SETSIP, SFXN5, SIGLEC10, SIMC1, SIX3, SLAMF7, SLC11A1, SLC17A6, SLC22A1, SLC22A6, SLC25A24, SLC25A27, SLC25A52, SLC2A5, SLC30A5, SLC32A1, SLC35D1, SLC44A2, SLC4A5, SLC6A2, SLC6A9,
SLITRK1, SLU7, SMIM12, SMYD3, SNORC, SNTB2, SORBS2, SPACA1, SPACA3, SPATA3, SPATA31D1, SPATA31H1, SPDYE2B, SPG11, SPINDOC, SPINK14, SPMAP2, SPMIP9, SPZ1, SRC, SRRM5, ST8SIA3, STARD8, STAT1, STK17B,
STK3, STRBP, STX19, SUCLG2, SUPT3H, SUSD5, SYCP2L, SYNE2, SYNPR, SYNRG, SYT9, TAAR8, TAL1, TAOK2, TBC1D14, TBC1D21, TBC1D3H, TEK, TEX35, TEX55, TFDP3, THAP1, THNSL2, THOC2, THOC5,
THRSP, THSD7A, TJAP1, TM6SF2, TMC2, TMCC2, TMEM164, TMEM185A, TMEM26, TMEM270, TMEM273, TMEM72, TMPRSS11F, TNFRSF13C, TNFRSF17, TNFRSF18, TNFRSF8, TNPO3, TNR, TOPORS, TRAF2, TRAPPC12, TRIM39, TRIM51, TRIP10,
TSC1, TTC21A, TUBGCP5, TXNDC9, UBE2V1, UBE3D, UGT1A7, UGT2B10, UNCX, URGCP, URGCP-MRPS24, USF3, USP4, USP40, UTP6, VENTX, VHLL, VRK3, VSTM1, WDR25, WDR35, WDR86, WSB2, XKR7, ZBBX,
ZFHX2, ZHX3, ZNF169, ZNF185, ZNF2, ZNF202, ZNF324B, ZNF462, ZNF541, ZNF580, ZNF692, ZNF704, ZNF707, ZNRF4, ZPBP2
